# LINC01035

Organism: Homo sapiens
Source: Enrichr library lncHUB lncRNA Co-Expression
Set type: genes whose expression correlates most with the named gene across public RNA-seq samples
Resource: https://amp.pharm.mssm.edu/lnchub/

Genes (100):
- ACTL6B (actin like 6B)
- AMER3 (APC membrane recruitment protein 3)
- APBA1 (amyloid beta precursor protein binding family A member 1)
- APBB1 (amyloid beta precursor protein binding family B member 1)
- ARSF (arylsulfatase F)
- ATL1 (atlastin GTPase 1)
- ATP1A3 (ATPase Na+/K+ transporting subunit alpha 3)
- B4GAT1 (beta-1,4-glucuronyltransferase 1)
- BEX1 (brain expressed X-linked 1)
- C14orf132 (chromosome 14 open reading frame 132)
- CACNG2 (calcium voltage-gated channel auxiliary subunit gamma 2)
- CDH18 (cadherin 18)
- CDH22 (cadherin 22)
- CDK5R2 (cyclin dependent kinase 5 regulatory subunit 2)
- CELF3 (CUGBP Elav-like family member 3)
- CEND1 (cell cycle exit and neuronal differentiation 1)
- CHRNA3 (cholinergic receptor nicotinic alpha 3 subunit)
- CHRNB2 (cholinergic receptor nicotinic beta 2 subunit)
- CHST7 (carbohydrate sulfotransferase 7)
- CTXN2 (cortexin 2)
- CYLC2 (cylicin 2)
- DAOA (D-amino acid oxidase activator)
- DEFB118 (defensin beta 118)
- DGKB (diacylglycerol kinase beta)
- DISP2 (dispatched RND transporter family member 2)
- DMRTC1 (DMRT like family C1)
- DMRTC1B (DMRT like family C1B)
- DUSP26 (dual specificity phosphatase 26)
- EFR3B (EFR3 homolog B)
- ELAVL3 (ELAV like RNA binding protein 3)
- ENO2 (enolase 2)
- FAIM2 (Fas apoptotic inhibitory molecule 2)
- FAM221B (family with sequence similarity 221 member B)
- FERD3L (Fer3 like bHLH transcription factor)
- GJD4 (gap junction protein delta 4)
- GNAO1 (G protein subunit alpha o1)
- GNG4 (G protein subunit gamma 4)
- GOLGA6B (golgin A6 family member B)
- GOLGA6C (golgin A6 family member C)
- GOLGA6D (golgin A6 family member D)
- GOLGA8F (golgin A8 family member F)
- GPR158 (G protein-coupled receptor 158)
- GRIK5 (glutamate ionotropic receptor kainate type subunit 5)
- HAND2 (heart and neural crest derivatives expressed 2)
- INSM2 (INSM transcriptional repressor 2)
- JPH4 (junctophilin 4)
- MAB21L1 (mab-21 like 1)
- MAPRE3 (microtubule associated protein RP/EB family member 3)
- MARCHF4 (membrane associated ring-CH-type finger 4)
- MLLT11 (MLLT11 transcription factor 7 cofactor)
- NALCN (sodium leak channel, non-selective)
- NAP1L3 (nucleosome assembly protein 1 like 3)
- NDRG4 (NDRG family member 4)
- NEUROD4 (neuronal differentiation 4)
- NFILZ (NFIL3 like basic leucine zipper)
- NOL4 (nucleolar protein 4)
- NOVA2 (NOVA alternative splicing regulator 2)
- NSG2 (neuronal vesicle trafficking associated 2)
- NYAP1 (neuronal tyrosine phosphorylated phosphoinositide-3-kinase adaptor 1)
- OR2B3 (olfactory receptor family 2 subfamily B member 3)
- OR4K2 (olfactory receptor family 4 subfamily K member 2)
- OR5W2 (olfactory receptor family 5 subfamily W member 2)
- OR9Q1 (olfactory receptor family 9 subfamily Q member 1)
- PAK3 (p21 (RAC1) activated kinase 3)
- PCBP3 (poly(rC) binding protein 3)
- PDZD7 (PDZ domain containing 7)
- PHOX2B (paired like homeobox 2B)
- PPP2R5B (protein phosphatase 2 regulatory subunit B'beta)
- PROP1 (PROP paired-like homeobox 1)
- PTPRN (protein tyrosine phosphatase receptor type N)
- REEP2 (receptor accessory protein 2)
- RGS4 (regulator of G protein signaling 4)
- RGS7 (regulator of G protein signaling 7)
- RUNDC3A (RUN domain containing 3A)
- SCAMP5 (secretory carrier membrane protein 5)
- SLC18A2 (solute carrier family 18 member A2)
- SLC19A4P (solute carrier family 19 member 4, pseudogene)
- SLC35G3 (solute carrier family 35 member G3)
- SLC35G4 (solute carrier family 35 member G4)
- SLC35G5 (solute carrier family 35 member G5)
- SLC7A14 (solute carrier family 7 member 14)
- SLC8A3 (solute carrier family 8 member A3)
- SNAP91 (synaptosome associated protein 91)
- SOBP (sine oculis binding protein homolog)
- SPATA3 (spermatogenesis associated 3)
- ST8SIA3 (ST8 alpha-N-acetyl-neuraminide alpha-2,8-sialyltransferase 3)
- STMN2 (stathmin 2)
- SV2A (synaptic vesicle glycoprotein 2A)
- SYP (synaptophysin)
- SYT1 (synaptotagmin 1)
- SYT4 (synaptotagmin 4)
- TAAR5 (trace amine associated receptor 5)
- TLCD3B (TLC domain containing 3B)
- TMEM145 (transmembrane protein 145)
- TMEM225 (transmembrane protein 225)
- TMEM271 (transmembrane protein 271)
- TMEM35A (transmembrane protein 35A)
- TSPYL4 (TSPY like 4)
- VAMP2 (vesicle associated membrane protein 2)
- VAT1L (vesicle amine transport 1 like)
